# Neural stem cell, Embryo

Organism: Homo sapiens
Source: CellMarker 2.0
Tissue: Embryo
Condition: normal

Marker genes (3):
- FABP7 (fatty acid binding protein 7): experiment (PMID 32646524)
- MAP2 (microtubule associated protein 2): experiment (PMID 32646524)
- SOX1 (SRY-box transcription factor 1): experiment (PMID 32646524)

Cell Ontology: CL:0000047
Papers: Genome-wide studies reveal the essential and opposite roles of ARID1A in controlling human cardiogenesis and neurogenesis from pluripotent stem cells. Genome biology 2020 (PMID 32646524)
